microRNA set: positive regulation of colon smooth muscle contraction (GO:1904343)
Species: Mus musculus
Database: miEAA, GO Annotations indirect mature

microRNAs (4):
mmu-miR-221-3p mmu-miR-149-5p mmu-miR-193b-3p mmu-miR-222-3p
